Guide to Pharmacology Chemical Ligands of Receptors
Organism: Homo sapiens
Source: Harmonizome
Chemical ligand-receptor interactions curated by experts

## R R-THC
Genes: ESR1, ESR2

## Sch 202596
Genes: GALR1

## S 16924
Genes: HTR1A, HTR2A, HTR2B, HTR2C, HTR6

## raloxifene
A benzothiophene that has formula C28H27NO4S. (Chemical Entities of Biological Interest Ontology, CHEBI_8772)
Genes: ESR1, ESR2

## thymol
A phenol that is a natural monoterpene derivative of cymene. (Chemical Entities of Biological Interest Ontology, CHEBI_27607)
Genes: TRPA1, TRPV3

## CVT-6883
Genes: ADORA1, ADORA2A, ADORA2B, ADORA3

## octreotide
A homodetic cyclic peptide that has formula C49H66N10O10S2. (Chemical Entities of Biological Interest Ontology, CHEBI_7726)
Genes: SSTR2, SSTR3, SSTR5

## clofarabine
Genes: RRM1, RRM2

## etanercept
Genes: TNF

## SB-706375
Genes: UTS2R

## muramyl dipeptide
Muramyl dipeptide is a peptidoglycan constituent of both Gram positive and Gram negative bacteria. It is composed of N-acetylmuramic acid linked by its lactic acid moiety to the N-terminus of the dipeptide L-alanyl-D-isoglutamine. (Chemical Entities of Biological Interest Ontology, CHEBI_59414)
Genes: NLRP1, NOD2

## ciclesonide
Genes: NR3C1

## JNJ-17156516
Genes: CCKAR

## GHRH-(1-29)-OH (human)
Genes: GHRHR

## BIM 23052
Genes: SSTR1, SSTR2, SSTR3, SSTR4, SSTR5

## MRS1523
Genes: ADORA1, ADORA2A, ADORA2B, ADORA3

## MRS1177
Genes: ADORA3

## PNU-120596
Genes: CHRNA7

## ingenol mebutate
Genes: PRKCA, PRKCB, PRKCD, PRKCE, PRKCG

## 4-[2-fluoro-5-(4-fluorophenoxy)phenyl]-1-phosphonatobutane-1-sulfonate
Genes: FDFT1

## solifenacin
Genes: CHRM1, CHRM2, CHRM3

## resolvin E1
A leukotriene that has formula C20H30O5. (Chemical Entities of Biological Interest Ontology, CHEBI_81559)
Genes: CMKLR1

## danazol
A 17beta-hydroxy steroid that has formula C22H27NO2. (Chemical Entities of Biological Interest Ontology, CHEBI_4315)
Genes: AR

## N' 2-diphenylquinoline-4-carbohydrazide 8m
Genes: TACR3

## SQ-27986
Genes: PTGDR

## ICI 174 864
Genes: OPRD1

## JNJ-42153605
Genes: GRM2

## ONO-AE2-227
Genes: PTGER3, PTGER4

## meclofenamic acid
An aminobenzoic acid that is anthranilic acid in which one of the hydrogens attached to the nitrogen is replaced by a 2,6-dichloro-3-methylphenyl group. A non-steroidal anti-inflammatory drug, it is used as the sodium salt for the treatment of dysmenorrhoea (painful periods), osteoarthritis and rheumatoid arthritis. (Chemical Entities of Biological Interest Ontology, CHEBI_6710)
Genes: PTGS1, PTGS2

## L-glutamine
An optically active form of glutamine having L-configuration. (Chemical Entities of Biological Interest Ontology, CHEBI_18050)
Genes: GPRC6A

